Organism: Homo sapiens
Source: miEAA, miRBase Seed family mature

microRNAs (3):
- hsa-miR-6769b-3p
- hsa-miR-3183
- hsa-miR-4723-3p

microRNA set: CCUCUCU
